# Clara cells, Lung

Organism: Homo sapiens
Source: ScType database
Tissue: Lung

Expressed markers (20):
- AHR (aryl hydrocarbon receptor)
- SFTPC (surfactant protein C)
- SCGB3A1 (secretoglobin family 3A member 1)
- CYP2E1 (cytochrome P450 family 2 subfamily E member 1)
- SCGB1A1 (secretoglobin family 1A member 1)
- RAB3D (RAB3D, member RAS oncogene family)
- BPIFA1 (BPI fold containing family A member 1)
- SFTPD (surfactant protein D)
- SCGB3A2 (secretoglobin family 3A member 2)
- SFTPA1 (surfactant protein A1)
- ALDH1A1 (aldehyde dehydrogenase 1 family member A1)
- SYT2 (synaptotagmin 2)
- LEPR (leptin receptor)
- ERN1 (endoplasmic reticulum to nucleus signaling 1)
- FOXM1 (forkhead box M1)
- CTSE (cathepsin E)
- CYP4B1 (cytochrome P450 family 4 subfamily B member 1)
- MUC5B (mucin 5B, oligomeric mucus/gel-forming)
- MUC1 (mucin 1, cell surface associated)
- MUC4 (mucin 4, cell surface associated)
